TG(20:3n6/24:0/20:4(5Z,8Z,11Z,14Z))
Homo sapiens, Harmonizome dataset HMDB Metabolites of Enzymes

Link: http://www.hmdb.ca/metabolites/HMDB53726
Set type: metabolite
Association: protein-metabolite associations by manual literature curation
Measurement: association by literature curation

Genes (34):
- APOA1 (apolipoprotein A1)
- APOA4 (apolipoprotein A4)
- APOA5 (apolipoprotein A5)
- APOB (apolipoprotein B)
- APOC3 (apolipoprotein C3)
- APOE (apolipoprotein E)
- CD36 (CD36 molecule (CD36 blood group))
- CEL (carboxyl ester lipase)
- CES1 (carboxylesterase 1)
- CETP (cholesteryl ester transfer protein)
- CPT1A (carnitine palmitoyltransferase 1A)
- CPT1B (carnitine palmitoyltransferase 1B)
- CPT2 (carnitine palmitoyltransferase 2)
- DGAT1 (diacylglycerol O-acyltransferase 1)
- DGAT2 (diacylglycerol O-acyltransferase 2)
- LIPA (lipase A, lysosomal acid type)
- LIPC (lipase C, hepatic type)
- LIPE (lipase E, hormone sensitive type)
- LIPF (lipase F, gastric type)
- LIPG (lipase G, endothelial type)
- LPL (lipoprotein lipase)
- MGLL (monoglyceride lipase)
- MOGAT1 (monoacylglycerol O-acyltransferase 1)
- MOGAT2 (monoacylglycerol O-acyltransferase 2)
- MOGAT3 (monoacylglycerol O-acyltransferase 3)
- MTTP (microsomal triglyceride transfer protein)
- P4HB (prolyl 4-hydroxylase subunit beta)
- PLB1 (phospholipase B1)
- PNLIP (pancreatic lipase)
- PNLIPRP1 (pancreatic lipase related protein 1)
- PNLIPRP2 (pancreatic lipase related protein 2 (gene/pseudogene))
- PNPLA3 (patatin like domain 3, 1-acylglycerol-3-phosphate O-acyltransferase)
- PNPLA4 (patatin like domain 4, phospholipase and triacylglycerol lipase)
- SLC27A1 (solute carrier family 27 member 1)
